Organism: Sus scrofa
Source: Gene Ontology annotations
Aspect: cellular component
Evidence codes: IEA electronic annotation

Genes annotated directly (1):
- SERPINA5 (serpin family A member 5): part of, IEA

GO term: protein C inhibitor-TMPRSS7 complex
A heterodimeric protein complex that contains protein C inhibitor (SERPINA5) and transmembrane protease serine 7 (TMPRSS7); formation of the complex inhibits the serine protease activity of transmembrane protease serine 7.
Identifier: GO:0036024
Synonyms: PCI-TMPRSS7 complex; plasma serine protease inhibitor-TMPRSS7 complex; protein C inhibitor-matriptase-3 complex; protein C inhibitor-transmembrane protease serine 7 complex; serpin A5-TMPRSS7 complex; SERPINA5-TMPRSS7 complex
Parent terms: is a serine protease inhibitor complex
